# glucuronosyl-N-acetylgalactosaminyl-proteoglycan 4-beta-N-acetylgalactosaminyltransferase activity

Organism: Mus musculus
Source: Gene Ontology annotations
Aspect: molecular function
Evidence codes: IBA biological aspect of ancestor; IEA electronic annotation; IGI genetic interaction; IMP mutant phenotype; ISO sequence orthology; ISS sequence or structural similarity

Catalysis of the reaction: D-glucuronyl-N-acetyl-1,3-beta-D-galactosaminylproteoglycan + UDP-N-acetylgalactosamine = N-acetyl-D-galactosaminyl-1,4-beta-D-glucuronyl-N-acetyl-1,3-beta-D-galactosaminylproteoglycan + UDP.

Genes annotated directly (5):
- Chsy3 (chondroitin sulfate synthase 3): enables, IGI with Chpf (part of chondroitin sulfate proteoglycan biosynthetic process) PMID:17253960; IEA; ISS; IBA; 1 more
- Csgalnact1 (chondroitin sulfate N-acetylgalactosaminyltransferase 1): enables, IMP (part of chondroitin sulfate proteoglycan biosynthetic process) PMID:17145758; IMP (part of chondroitin sulfate proteoglycan biosynthetic process) PMID:25568321; IGI with Csgalnact2 (part of chondroitin sulfate proteoglycan biosynthetic process) PMID:29287114; ISS; 3 more
- Chpf (chondroitin polymerizing factor): enables, IGI with Chsy3 (part of chondroitin sulfate proteoglycan biosynthetic process) PMID:17253960; IGI with Chsy1 (part of chondroitin sulfate proteoglycan biosynthetic process) PMID:22952769; IEA; ISO
- Chsy1 (chondroitin sulfate synthase 1): enables, IGI with Chpf (part of chondroitin sulfate proteoglycan biosynthetic process) PMID:22952769; IEA; ISO; IBA
- Csgalnact2 (chondroitin sulfate N-acetylgalactosaminyltransferase 2): enables, IMP (part of chondroitin sulfate proteoglycan biosynthetic process) PMID:25568321; IGI with Csgalnact1 PMID:29287114; IBA; IEA

Shown not to apply (1):
- Chpf2 (chondroitin polymerizing factor 2): enables, IBA

Identifier: GO:0047238
Synonyms: glucuronyl-N-acetylgalactosaminylproteoglycan 4-beta-N-acetylgalactosaminyltransferase activity; glucuronyl-N-acetylgalactosaminylproteoglycan beta-1,4-N-acetylgalactosaminyltransferase activity; N-acetylgalactosaminyltransferase II activity
Parent terms: is a acetylgalactosaminyltransferase activity
